Organism: Bos taurus
Source: Gene Ontology annotations
Aspect: biological process
Evidence codes: IEA electronic annotation; ISS sequence or structural similarity

Genes annotated directly (4):
- ARG2 (arginase 2): involved in, IEA
- CGAS (cyclic GMP-AMP synthase): involved in, ISS
- SIRT1 (sirtuin 1): involved in, IEA
- YPEL3 (yippee like 3): involved in, IEA

GO term: positive regulation of cellular senescence
Any process that activates or increases the frequency, rate or extent of cellular senescence.
Identifier: GO:2000774
Parent terms: is a positive regulation of cellular process; is a regulation of cellular senescence
Regulates: positively regulates cellular senescence
